Organism: Homo sapiens
Source: ChEA3 tissue library, hematopoietic
Content: genes co-expressed with the factor in samples of this tissue

Co-expressed genes (300):
RP11-492M19.3, RP11-146F11.3, MTND1P5, PARP1P2, LDHAL6B, SINHCAFP1, RP11-344A7.1, AC087163.3, OR11H4, BSX, RP11-561C5.1, AC093899.3, BAGE5, IL6RP1, RP4-796I17.5, YBX1P8, RP11-503I22.2, KRT18P61, CFAP43, ZNF317, EML3, RP11-662I13.1, REC114, GPATCH3, AC138028.1,
ARHGAP19, PITX3, RP11-237P21.1, PRTN3, USP4, ZNF625-ZNF20, CICP9, TOM1, BAHD1, SEMA4B, PIGZ, LRPAP1, CYCSP10, RPL12P46, ZNF257, RP11-205A8.3, FGFR1, A3GALT2, NECAP1P1, RPL23AP25, CDCA2, AC016629.7, PDCL3P7, PABPC1P6, MTCYBP15,
AZIN1, AC093106.6, KRT20, MTND2P32, ATR, DCAF13P1, NPAP1P4, VBP1, RHEBP1, BTBD18, RP11-235E17.5, HNRNPCL4, AC009120.3, TRIM60P14, DGCR6L, RUSC2, KLHL36, BRD3, RPS4XP16, MAD2L1BP, RP11-688H10.1, NRBF2P5, PAFAH1B3, RPL29P28, AMD1P2,
MRPL35P4, H3P4, SERINC3, CTAGE13P, GPI, GAPDHP38, NDUFB4P5, CLDN14, AC013399.3, PCNAP3, CCDC125, BANP, MTND2P18, CYCSP22, ZNRF2P2, NAIF1, RP11-56B16.2, OR8A1, DIPK1B, AGBL5, SLC17A4, ENOSF1, NECTIN1, VPS26B, RYK,
CDH12P4, YWHAB, ORC4, RP11-366M4.11, DCAF13P3, RHEBP2, ASCL5, DDX19B, ACTG1P3, MYBL2, QRSL1P2, SPA17, FAM193A, NRIP3, ZNF318, SMC4, CYCSP20, SDR39U1, OR52Q1P, UCHL3, MAGEE1, GABPB2, CXorf38, AC108868.3, TBC1D22A,
SLC25A6P4, OR2AH1P, CMBL, GID4, SRPK1, NDUFB9P2, SSX7, GAPDHP62, ECHS1, RP11-4M23.4, SEPTIN7P5, OTOP3, RP11-651P23.2, AC006461.2, RPSAP21, RPL32P9, HROB, SDHB, ZNF593, TM7SF3, OR6C7P, BNIP3P20, ARHGAP42P4, RNASE10, BNIP3P1,
RP11-231I13.2, ZBED5, SAMD10, RPS14P4, PARP2, ZNF830, RP11-618P13.1, EXOSC9, PAX1, RP11-274J15.2, RP11-476B13.2, PSMC1P8, RER1, AC015977.5, CYCSP26, NBEAP3, AC007919.19, SIGLEC30P, THAP12P1, DNAJC25, NF1P6, PSMA6P3, GCH1, RP11-448N11.3, TOMM22P5,
MTND4LP11, AC063979.1, RPL26P20, ARRDC1, GTF2IP4, RP11-76N22.1, PDCD7, MTATP6P21, RP11-232D9.2, TRAK1, CCT5, OR5D15P, PSG8, GSTA3, RP11-31A23.1, AC084121.14, CRB3P1, RP11-323C15.1, RP11-732A19.1, BASP1P1, OR4T1P, RP1-223D17.1, TRAPPC13P1, AC004062.2, OR8J1,
OR2A5, KRT25, APOM, CTD-2192J16.22, CAPNS1P1, AC099799.1, CTD-2410N18.1, DNAJC19P8, COG6, RP13-266I11.1, RP11-496I2.7, C20orf173, SLCO4A1, RHOT1, ATP11C, SPIN2B, PRR14, CENPBD2P, RP13-13A3.1, AC108032.1, AC109344.1, SCAND1, PPIAP2, RPL7P18, USP9YP3,
ATG3P1, MTCO1P11, MEX3B, PTPMT1, ARF4, RP11-555K12.2, OR10T2, COX5BP3, EIF1AD, IGHV3-57, MAGOH3P, RP11-166N6.1, CTSA, WFDC9, CWF19L1, RP11-94P11.3, RP11-613M10.9, P2RY10BP, SULT1A3, SMARCA4, KCTD6, PTP4A2P1, OR2T11, AE000660.4, AC068522.4,
PCSK1N, NFRKB, OR5W2, H4C15, ADGRF5P1, RPL23AP21, SMIM21, TMEM50A, SNX18P24, UGT3A1, CTD-2571E19.3, CATIP, RAD17, TRGJP1, YWHAZP3, RPL7P48, BLZF2P, MBTPS2, PAM16, RP11-22B23.2, LAMTOR1, RP11-137J7.3, DIS3, PIBF1, NLE1,
PTGER4P3, REDIC1, UBA52P7, CCT5P1, RP11-83J16.3, GAB2, CWF19L2, EEF1E1, RP3-382I10.3, CTD-2315A10.1, DUOXA1, RP11-363E6.1, WNT8B, ETFBKMT, RPL23AP24, NPIPA7, IVNS1ABP, RP11-5A11.1, RP11-465N4.2, RP11-537I16.2, CTH, ADM5, RP11-728L1.1, ABCE1, RP11-727A23.1

Transcription factor: FOXR2 (forkhead box R2)
